Phenotype: decreased number of Ssb1 foci
Species: Schizosaccharomyces pombe
Database: PomBase single-locus phenotype annotations
Description: A cell phenotype observed in the vegetative growth phase of the life cycle in which the number of sites at which the protein Ssb1 accumulates is lower than normal.
Identifier: FYPO:0007710
Synonyms: decreased number of Rad11 foci; decreased number of RPA foci; decreased number of Rpa1 foci; decreased number of Ssb1 foci during vegetative growth; reduced number of Ssb1 foci
Parent terms: is a abnormal cellular physical quality phenotype during vegetative growth

Genes whose perturbation gives this phenotype (2):
- mst1 (histone acetyltransferase, KAT5 family Mst1): mst1-L344S (amino_acid_mutation, Not assayed or wild type, microscopy) PMID:33723569
- pht1 (histone H2A.Z-like protein Pht1): pht1delta (deletion, microscopy) PMID:33723569; pht1-4KR (amino_acid_mutation, Not assayed or wild type, microscopy) PMID:33723569
